protein phosphatase inhibitor activity
Candida albicans SC5314, Gene Ontology annotations

Binds to and stops, prevents or reduces the activity of a protein phosphatase.

Identifier: GO:0004864
Synonyms: phosphoprotein phosphatase inhibitor activity
Parent terms: is a phosphatase inhibitor activity; is a protein phosphatase regulator activity
Child terms with annotated genes: protein serine/threonine phosphatase inhibitor activity (3)
Aspect: molecular function
Evidence codes: IBA biological aspect of ancestor; IEA electronic annotation

Genes annotated directly (2):
- CAALFM_C402860WA (uncharacterized protein): enables, IEA; IBA
- CAALFM_C302920WA (phosphatase regulator): enables, IBA

Further genes annotated to more specific terms (3):
- CAALFM_C114190CA (type 1 protein phosphatase-activating protein)
- CAALFM_C114350WA (type 1 protein phosphatase-activating protein YPI1)
- SDS24 (Sds24p)
